Organism: Bos taurus
Source: Gene Ontology annotations
Aspect: cellular component
Evidence codes: EXP inferred from experiment; IBA biological aspect of ancestor; IDA direct assay; IEA electronic annotation; ISS sequence or structural similarity

Genes annotated directly (8):
- PRDX5 (peroxiredoxin 5): located in, ISS; IEA
- HAO2 (hydroxyacid oxidase 2): is active in, IBA | located in, IEA
- CAT (catalase): located in, EXP PMID:7082009; IEA
- IDE (insulin degrading enzyme): is active in, IBA
- SCP2 (sterol carrier protein 2): located in, ISS
- ACOT8 (acyl-CoA thioesterase 8): is active in, IBA; IEA | located in, IEA
- PEX5: is active in, ISS; IEA | located in, ISS; IEA
- DDO (D-aspartate oxidase): is active in, IBA | located in, IDA PMID:8773567; IEA

Genes annotated directly: is active in, IEA (5):
- PIPOX (pipecolic acid and sarcosine oxidase)
- CRYM (crystallin mu)
- HSD17B4 (hydroxysteroid 17-beta dehydrogenase 4)
- IDH1 (isocitrate dehydrogenase (NADP(+)) 1)
- EHHADH (enoyl-CoA hydratase and 3-hydroxyacyl CoA dehydrogenase)

Genes annotated directly: located in, IEA (7):
ABCD3, ATM, DAO, LONP2, NUDT7, PEX7, TYSND1

GO term: peroxisomal matrix
The volume contained within the membranes of a peroxisome; in many cells the matrix contains a crystalloid core largely composed of urate oxidase.
Identifier: GO:0005782
Synonyms: peroxisomal lumen
Parent terms: is a microbody lumen; part of peroxisome
